Organism: Homo sapiens
Source: Enrichr library Rare Diseases GeneRIF Gene Lists
Set type: genes associated with a disease
Resource: https://www.ncbi.nlm.nih.gov/gene/about-generif

Genes (10):
ACE, ACE2, AGT, AGTR1, AGTR2, IL6, L1CAM, LCN2, TGFB1, TNF

Gene list: Posterior urethral valves
